Organism: Rattus norvegicus
Source: Alliance of Genome Resources disease annotations
Evidence codes: IEA electronic annotation

Associated genes (2):
- Abcb1b (ATP-binding cassette, sub-family B member 1B): marker via orthology, IEA based on ABCB1 (Hsa)
- Abcb1a (ATP binding cassette subfamily B member 1A): marker via orthology, IEA based on ABCB1 (Hsa)

Disease: familial temporal lobe epilepsy 3
A temporal lobe epilepsy characterized by simple or complex partial seizures often accompanied by intense feelings of deja or altered awareness and that has material basis in variation in the chromosome region 4q13.2-q21.3.
Identifier: DOID:0060750
Synonyms: epilepsy, familial mesial temporal lobe; ETL3; FMTLE
Parent terms: is a autosomal dominant disease; is a temporal lobe epilepsy; is a Drug Resistant Epilepsy
